Organism: Homo sapiens
Source: Harmonizome dataset InterPro Predicted Protein Domain Annotations
Set type: protein domain
Association: protein-protein domain associations by sequence similarity to domain signatures
Measurement: association by computational motif search

Genes (31):
- CRCT1 (cysteine rich C-terminal 1)
- KPLCE (KPRP N-terminal and LCE C-terminal like protein)
- LCE1A (late cornified envelope 1A)
- LCE1B (late cornified envelope 1B)
- LCE1C (late cornified envelope 1C)
- LCE1D (late cornified envelope 1D)
- LCE1E (late cornified envelope 1E)
- LCE1F (late cornified envelope 1F)
- LCE2A (late cornified envelope 2A)
- LCE2B (late cornified envelope 2B)
- LCE2C (late cornified envelope 2C)
- LCE2D (late cornified envelope 2D)
- LCE3A (late cornified envelope 3A)
- LCE3B (late cornified envelope 3B)
- LCE3C (late cornified envelope 3C)
- LCE3D (late cornified envelope 3D)
- LCE3E (late cornified envelope 3E)
- LCE4A (late cornified envelope 4A)
- LCE5A (late cornified envelope 5A)
- LELP1 (late cornified envelope like proline rich 1)
- PRR9 (proline rich 9)
- SPRR1A (small proline rich protein 1A)
- SPRR1B (small proline rich protein 1B)
- SPRR2A (small proline rich protein 2A)
- SPRR2B (small proline rich protein 2B)
- SPRR2D (small proline rich protein 2D)
- SPRR2E (small proline rich protein 2E)
- SPRR2F (small proline rich protein 2F)
- SPRR2G (small proline rich protein 2G)
- SPRR3 (small proline rich protein 3)
- SPRR4 (small proline rich protein 4)

Set: Small proline-rich protein/late cornified envelope protein
Link: https://www.ebi.ac.uk/interpro/entry/IPR026075
